microRNA set: PDGFD
Species: Homo sapiens
Database: miEAA, miRTarBase mature

microRNAs (2):
- hsa-miR-21-5p
- hsa-miR-145-5p
